# noradrenergic neuron differentiation

Organism: Danio rerio
Source: FishEnrichr library Phenotype GeneRIF
Set type: genes linked to the term through PubMed papers that mention both

Genes (10):
dla, dld, fgf8a, hand2, hdac1, lmx1bb, nr4a2b, pitx3, shha, tfap2a
